# ZNF519 (zinc finger protein 519)

Organism: Homo sapiens
Source: ChEA3 tissue library, muscle
Content: genes co-expressed with the factor in samples of this tissue

Co-expressed genes (300):
KLRD1, FRK, INTU, CFAP69, KYNU, CCDC122, ZSCAN30, WDPCP, ZNF471, ZNF670-ZNF695, GALR1, FAM241A, KPNA5, MIPOL1, AL023806.1, CCDC125, PCDHA4, FSIP2, CCDC30, FAM228B, ZDHHC15, STK33, TEX9, CYB5R4, RPAP2,
IGFL4, CCDC169, ASTN2, MTRFR, ZC3H11D, HTN1, ORC4, ASB3, ATP9B, XRCC2, TMEM212, SLFN12L, ANKRD36BP2, ACSM2A, C4BPB, KIAA1328, SPATA6L, BLOC1S6, ADGRF1, LCLAT1, PARP15, TPH2, HLA-DQA1, ODF2L, SULT1B1,
CTD-2311M21.2, TRAPPC3L, UNC80, EYS, TCAF2, NXNL2, NIBAN3, SRD5A1, EPPIN, NOPCHAP1, RP11-536C10.3, TMEM45A, CLN5, B4GALNT2, RP11-749H20.3, SULT1C5P, OLA1P3, GSTO2, FTO, EFCAB6, IYD, KCNV1, FCRL5, RP11-153M7.3, INO80C,
TBC1D8B, UTS2B, POTEC, RP11-308D16.2, CSMD3, CFAP54, AC008072.1, C12orf76, ZKSCAN3, EFCAB3, REDIC1, MAB21L3, RP11-10O17.1, CDKL5, CYSLTR1, SLC27A5, SFT2D2, RDH16, FAM47E, MORC4, AP002962.1, C4orf36, KIR3DX1, DELEC1, ANKRD20A3P,
WHAMMP2, RP11-307A17.2, ADAMTSL3, LDHAL6CP, FGF13, CYB5R5, TESPA1, SHC4, SPEF2, WHAMMP3, OPHN1, DCDC1, PGBD2, FAM221A, HTN3, CYP46A1, FBXO15, RP11-74M13.4, ARHGAP15, KIAA2012, WTIP, ZNF480, CYP3A5, ADH4, SLC14A2,
ZNF493, HELB, TBC1D32, CEP43, PDE6A, OR11A1, IQCF3, POU2AF1, CCDC148, NPFFR1, DPY19L2P2, SLC9A4, ZNF37BP, NME7, CTD-2554C21.2, ABHD12B, CLLU1, CCDC144A, ACSM2B, RP11-241F15.3, HHLA1, MGAT4C, B3GAT1, APOL4, GLB1L3,
EFHC1, RASEF, TOGARAM2, SUCLG2P4, PATE4, HTRA4, LRRK1, GLIPR1L2, GRAMD4P3, RP11-455G16.1, ATXN3, RP11-153I24.5, DNAH7, GNRHR2, ERVW-1, ANXA13, RP11-169L17.3, HSD17B2, DYNAP, OPRM1, CNGB3, MOBP, PPIAL4G, XKR9, LINC02898,
ABCC13, FAM9B, PDZD9, PACRGL, RP11-124L9.2, SLCO1A2, ZNF788P, SHISA9, SLC22A25, SSTR2, XKR4, PLA2G4D, AKR1B15, NPAP1, REXO1L1P, C8orf34, ADAM32, KIF6, FBXO24, RP5-1000K24.2, UGT8, SCN1A, ZNF562, AC073065.3, FAM135B,
ITK, RP11-47I22.4, ATP10B, CPN2, THUMPD1, ANKRD20A8P, POU5F2, PRDM7, OR7D2, RP1-274L7.4, CRYBB2P1, GYG2P1, TCTN1, ALG11, CECR7, SLC6A20, SCML4, MCF2L2, PLEKHD1, MMS22L, AMER2, KMO, NOS2P3, ACBD7, RGSL1,
ZNF37A, DDHD1, SIGLEC8, SPTLC3, RAD51D, C2orf81, SKINT1L, MTCO1P1, KSR2, LRTM3, RFX4, GABRG3, RILPL2, PCSK5, OR4A14P, ZNF793, RP11-646I6.3, ROCK1P1, ADGRG4, C12orf60, CA5A, CALB1, UGT1A1, FOXD4L5, SCIN,
USH2A, RP11-341D18.2, ATP5MGL, SCD5, KLF8, CFAP92, ZNF347, TPTE2P2, GABRG1, ABCA13, ZNF72BP, RP11-226E21.4, PIK3C2G, SCART1, GOLGA2P11, SLC19A4P, EXD1, NTRK3, GRIN2B, HLA-L, HERC2P8, CDH7, METTL21A, HRG, ST8SIA3,
TOPAZ1, TPK1, FAM111B, L2HGDH, CHP2, RP11-407P18.1, FRRS1L, DNTTIP2, NWD1, SZT2, GS1-54N10.1, GABRR3, PIWIL1, HYDIN, SPC25, AC105342.1, CHRNA7, ZBTB8B, ZNF780A, DLGAP2, MTO1, HERC2P5, CHIAP2, RGS13, ZNF200
